# Septal hypertrophy

Organism: Homo sapiens
Source: DisGeNET, all sources
Class: Acquired Abnormality

Score 0.1 to 0.3 (1):
- PTPN11 (protein tyrosine phosphatase non-receptor type 11)

Score below 0.1, mostly text-mined (11):
HIF1A, CCN1, LEP, MYBPC3, REN, TNNC1, VEGFA, FSD1, FSD1L, MIR499A, MIR208B

UMLS: C0442887
